Organism: Homo sapiens
Source: Harmonizome dataset DisGeNET Gene-Disease Associations
Set type: disease
Association: gene-disease associations curated from genetic association studies
Measurement: genetic association by data aggregation from genome-wide association and other genetic association studies

Genes (492):
UNC80, PTEN, FOXL2, BMP2, TUBB, MID1, ATP6V1B2, PEX2, NSD1, BRCA2, TCF3, MOGS, COX6B1, SHOX, KIF7, AP4B1, LGI4, FRAS1, UTP23, SETD2, COG1, EPG5, SMARCB1, SNRPB, CNOT1,
PET100, COL12A1, PIGN, BPTF, AFG2A, FANCF, TAF1, COX10, PEX5, SRY, TBX4, MAP3K20, SLC10A7, CNTN1, GRIP1, ESCO2, USP9X, EYA1, ATP6V1E1, CTNNB1, FANCC, RAB23, DDHD2, NEB, MED12,
CTNND2, SMC3, RAP1A, GATAD2B, COA8, POGZ, COLQ, CHRNG, AK9, SCARF2, COX14, GBA1, RRM2B, DHX30, RAB3GAP2, FANCB, KMT2A, ENPP1, MYO18B, NFIX, CHRNE, SLC35A2, HYOU1, COL11A1, NUP107,
KCNK9, SKI, HSPG2, PGAP3, EXOSC9, MAP2K1, TGFBR1, IER3IP1, PUS7, SMS, KCTD7, SIX1, CDH11, CREBBP, PIK3CA, HSPA9, IRX5, PURA, ATP7A, OSGEP, TNNT3, ABL1, CHRND, PGM3, KCNQ1,
MYH7, EIF4A3, PIGT, SLC12A6, RASA2, MYO9A, SCN4A, PEX13, FH, MYRF, FANCE, YWHAE, RPS6KA3, BMP4, FLCN, AEBP1, LRRC8A, TNNI2, TMEM94, CBS, SIK3, LAMB2, PIGH, SMOC1, GNPAT,
UBE2T, ALDH6A1, SDHD, IGBP1, CHAT, MRAS, EFEMP2, WDR73, MYH3, SOS1, PIGY, SLC17A5, PLAGL1, AKT1, GLE1, KAT6B, FUT8, HUWE1, KCNH1, ECEL1, PSAT1, TLK2, SH3PXD2B, PYROXD1, CTU2,
LRP4, KIAA0753, OFD1, BLTP1, IGLL1, CHST14, RAB18, GNB1, SPTBN4, FAT4, TMCO1, SELENON, TWIST1, TAB2, MYH2, MAD2L2, BIN1, MTM1, FRMPD4, CD96, CHRNB1, KRAS, PLAA, EXOC6B, PLXND1,
FBN1, MAP2K2, RFWD3, PEX19, NEK1, ATR, ANKRD11, ACTL6B, DNAH11, AP4M1, FBN2, NOTCH3, APC, PPP2CA, SATB2, FARSB, RECQL4, POLR1C, PIGO, PHIP, NUP88, PTPN11, NOTCH2, LMBRD1, SLC2A10,
WDR4, PRMT7, DCHS1, DPM2, PDHX, LAGE3, KDM6A, CUL4B, LZTR1, XRCC2, DHPS, PTPN14, COX20, PIGA, TRMU, IFT122, PAX1, FASTKD2, KLHL41, PQBP1, WNT7A, DOK7, HNRNPU, LMNA, TCOF1,
ECM1, PEX10, ZMPSTE24, TACO1, RIN2, ALG3, APC2, PIGL, ATP6V0A2, DDR2, LIG4, SDHB, FANCL, RPS19, RRAS, CSNK2A1, RAF1, FBXL3, CCDC28B, PEX14, DBH, SLX4, MYCN, FANCM, CD79B,
EFNB1, B3GALT6, CASK, REV3L, FANCI, SEMA5A, SPECC1L, ZNF341, FAM149B1, SHANK3, CFL2, GSC, MKKS, RPS23, TCTN3, ARHGEF2, POLR1D, SPRED1, WNT5A, OCLN, PMM2, ANK1, ATP6V1A, IBA57, AP1S2,
PDE6D, EP300, BRAT1, TRIO, FAM20C, TAF6, RYR1, A2ML1, HBA2, SNX14, TUBB3, RAD21, CLCF1, BLNK, RNASEH1, COL6A3, CPLANE1, CLTC, MSTO1, CHRNA1, SLC18A3, HBA1, KBTBD13, EFL1, ZC4H2,
KMT2D, RAD51C, CTBP1, SMAD3, SETBP1, ADAM22, RAB3GAP1, ALG2, SEC23B, NSDHL, WDR35, DSE, LMOD3, IFT140, TBX1, MYL1, SYT2, GMPPB, CPT2, PALB2, EBP, PLOD1, DOCK3, CNTNAP1, PEX26,
TTN, ARID1B, BRAF, KLLN, BBS1, ZBTB24, TMEM258, ZDHHC9, PAFAH1B1, NIPBL, SOS2, FLNA, COX8A, OBSL1, PIEZO2, SMCHD1, MECP2, STAT3, RBM10, PPP1CB, HPGD, SEC23A, SDHC, TGFB3, SEC24D,
YARS2, STAC3, FANCA, FGFR1, THOC2, CDC45, TPM2, HNRNPH2, OTUD6B, PEX16, RET, ERCC4, TBC1D20, IGF1R, MAP3K7, AP4S1, SPEG, ATRX, ORC1, RAPSN, NRAS, HACD1, NSUN2, ERLIN2, NEK9,
UPF3B, NAA10, PSEN1, PGAP2, KLHL7, MAGEL2, DVL3, VAMP1, COL6A2, FGFR2, CCDC47, PUM1, AGRN, SLC39A13, HDAC8, MYMK, GNE, TGDS, ASXL2, DVL1, DPAGT1, PAH, TMEM216, ANOS1, PIK3R1,
HNRNPK, SCO1, MEGF8, TBC1D24, SLC25A1, ARCN1, EIF2AK3, KMT2B, COG5, BRCA1, CD79A, PIGW, KANSL1, BRIP1, RIT1, GEMIN4, SET, NALCN, SIN3A, SON, PEX1, HERC1, PEX11B, CLP1, TPM3,
KCNJ6, CRLF1, DDX11, TOE1, HRAS, FLNB, MYL2, ASXL1, CHST3, SETD5, ASXL3, TRPS1, MPP4, AGTPBP1, HSD17B4, SMC1A, ACTA1, TFAP2A, G6PC3, MEGF10, ABCC6, COL6A1, FGF8, TRIP12, TBCK,
PEX12, COL13A1, FANCG, CEP152, CHAMP1, MAMLD1, TGFBR2, FREM2, KDM5C, MUSK, RUSC2, INSR, RAP1B, ARX, SC5D, ATAD1, PIGV, SLC5A7, SIM1, AP4E1, SNAP25, PUS1, PEX6, PAK3, MYPN,
KCNJ2, USH2A, ARID1A, GFPT1, ITGA7, TRIP4, SP7, CACNA1C, PCGF2, PEX3, FANCD2, GATA4, RAD51, LRP12, PANK2, ALG14, EARS2

Gene set: Byzanthine Arch Palate
Link: https://www.disgenet.org/browser/0/1/0/C0240635
